# mmu-miR-300-5p

Organism: Mus musculus
Source: DIANA-TarBase v9

Targets supported by HITS-CLIP (4):
- Agps (alkylglycerone phosphate synthase)
- Fancb (Fanconi anemia, complementation group B)
- Ptdss1 (phosphatidylserine synthase 1)
- Rack1 (receptor for activated C kinase 1)
